# scaffold protein binding

Organism: Caenorhabditis elegans
Source: Gene Ontology annotations
Aspect: molecular function
Evidence codes: IPI physical interaction

Binding to a scaffold protein. Scaffold proteins are crucial regulators of many key signaling pathways. Although not strictly defined in function, they are known to interact and/or bind with multiple members of a signaling pathway, tethering them into complexes.

Genes annotated directly (3):
- mek-2 (Dual specificity mitogen-activated protein kinase kinase mek-2): enables, IPI with ksr-1 PMID:10409742
- mlk-1 (Mitogen-activated protein kinase kinase kinase mlk-1): enables, IPI with shc-1 PMID:23072806
- sys-1 (Beta-catenin homolog sys-1): enables, IPI with rsa-2 PMID:25819561

Identifier: GO:0097110
Parent terms: is a protein binding
